# negative regulation of cellular response to growth factor stimulus

Organism: Homo sapiens
Source: Harmonizome dataset GO Biological Process Annotations
Set type: biological process
Association: gene-biological process associations from curated gene annotations
Measurement: association by literature curation

Any process that decreases the rate, frequency, or extent of a change in state or activity of a cell (in terms of movement, secretion, enzyme production, gene expression, etc.) as a result of a growth factor stimulus. (Gene Ontology, GO_0090288)

Genes (101):
- ADAM17 (ADAM metallopeptidase domain 17)
- ADAMTS12 (ADAM metallopeptidase with thrombospondin type 1 motif 12)
- ADAMTSL2 (ADAMTS like 2)
- ADGRA2 (adhesion G protein-coupled receptor A2)
- AGT (angiotensinogen)
- AGTR2 (angiotensin II receptor type 2)
- ASPN (asporin)
- BAMBI (BMP and activin membrane bound inhibitor)
- BCL9L (BCL9 like)
- CASK (calcium/calmodulin dependent serine protein kinase)
- CAV2 (caveolin 2)
- CD109 (CD109 molecule)
- CHST11 (carbohydrate sulfotransferase 11)
- CIDEA (cell death inducing DFFA like effector a)
- CNMD (chondromodulin)
- CRIPTO (cripto, EGF-CFC family member)
- CXCL13 (C-X-C motif chemokine ligand 13)
- DAB2IP (DAB2 interacting protein)
- DAND5 (DAN domain BMP antagonist family member 5)
- EID2 (EP300 interacting inhibitor of differentiation 2)
- FAM89B (family with sequence similarity 89 member B)
- FBN1 (fibrillin 1)
- FBN2 (fibrillin 2)
- FUZ (fuzzy planar cell polarity protein)
- GATA3 (GATA binding protein 3)
- GLG1 (golgi glycoprotein 1)
- GPC1 (glypican 1)
- HHEX (hematopoietically expressed homeobox)
- HRG (histidine rich glycoprotein)
- HSPA5 (heat shock protein family A (Hsp70) member 5)
- HTRA1 (HtrA serine peptidase 1)
- HTRA3 (HtrA serine peptidase 3)
- HTRA4 (HtrA serine peptidase 4)
- LDLRAD4 (low density lipoprotein receptor class A domain containing 4)
- LEMD3 (LEM domain containing 3)
- LTBP1 (latent transforming growth factor beta binding protein 1)
- MMRN2 (multimerin 2)
- MTMR4 (myotubularin related protein 4)
- NEDD4 (NEDD4 E3 ubiquitin protein ligase)
- NEDD4L (NEDD4 like E3 ubiquitin protein ligase)
- NGFR (nerve growth factor receptor)
- NKX2-1 (NK2 homeobox 1)
- OFD1 (OFD1 centriole and centriolar satellite protein)
- ONECUT1 (one cut homeobox 1)
- ONECUT2 (one cut homeobox 2)
- PBLD (phenazine biosynthesis like protein domain containing)
- PDCD6 (programmed cell death 6)
- PDPK1 (3-phosphoinositide dependent protein kinase 1)
- PEG10 (paternally expressed 10)
- PIN1 (peptidylprolyl cis/trans isomerase, NIMA-interacting 1)
- PMEPA1 (prostate transmembrane protein, androgen induced 1)
- PPM1A (protein phosphatase, Mg2+/Mn2+ dependent 1A)
- PPP1CA (protein phosphatase 1 catalytic subunit alpha)
- PPP1CB (protein phosphatase 1 catalytic subunit beta)
- PPP1CC (protein phosphatase 1 catalytic subunit gamma)
- PPP1R15A (protein phosphatase 1 regulatory subunit 15A)
- PRDM14 (PR/SET domain 14)
- PRDM16 (PR/SET domain 16)
- PTPN1 (protein tyrosine phosphatase non-receptor type 1)
- RPS27A (ribosomal protein S27a)
- SIRT1 (sirtuin 1)
- SKI (SKI proto-oncogene)
- SKIL (SKI like proto-oncogene)
- SKOR1 (SKI family transcriptional corepressor 1)
- SKOR2 (SKI family transcriptional corepressor 2)
- SLIT2 (slit guidance ligand 2)
- SMAD2 (SMAD family member 2)
- SMAD3 (SMAD family member 3)
- SMAD6 (SMAD family member 6)
- SMAD7 (SMAD family member 7)
- SMURF1 (SMAD specific E3 ubiquitin protein ligase 1)
- SMURF2 (SMAD specific E3 ubiquitin protein ligase 2)
- SNX25 (sorting nexin 25)
- SNX6 (sorting nexin 6)
- SPRY1 (sprouty RTK signaling antagonist 1)
- SPRY2 (sprouty RTK signaling antagonist 2)
- STRAP (serine/threonine kinase receptor associated protein)
- STUB1 (STIP1 homology and U-box containing protein 1)
- SULF1 (sulfatase 1)
- SULF2 (sulfatase 2)
- TCF7L2 (transcription factor 7 like 2)
- TGFB1 (transforming growth factor beta 1)
- TGFB1I1 (transforming growth factor beta 1 induced transcript 1)
- TGFB3 (transforming growth factor beta 3)
- TGFBR1 (transforming growth factor beta receptor 1)
- TGFBR2 (transforming growth factor beta receptor 2)
- TGFBR3 (transforming growth factor beta receptor 3)
- THBS1 (thrombospondin 1)
- TP53 (tumor protein p53)
- UBA52 (ubiquitin A-52 residue ribosomal protein fusion product 1)
- UBB (ubiquitin B)
- UBC (ubiquitin C)
- UCHL5 (ubiquitin C-terminal hydrolase L5)
- USP15 (ubiquitin specific peptidase 15)
- VASN (vasorin)
- WNT1 (Wnt family member 1)
- WNT4 (Wnt family member 4)
- WNT5A (Wnt family member 5A)
- XDH (xanthine dehydrogenase)
- XPO1 (exportin 1)
- ZFYVE9 (zinc finger FYVE-type containing 9)

Link: http://amigo.geneontology.org/amigo/term/GO:0090288
